Organism: Homo sapiens
Source: Enrichr library ARCHS4 TFs Coexp
Set type: genes whose expression correlates most with the named gene across public RNA-seq samples
Resource: http://amp.pharm.mssm.edu/archs4

Genes (299):
ABCA7 ACSL1 ADAM8 ADAR ADCY7 ADGRE5 AKNA ALOX5 ANKRD13A ANKRD22 AOAH AP5B1 APBB1IP APOBEC3A APOL2 APOL3 APOL6 AQP9 ARAP1 ARHGAP25 ARHGAP27 ARHGAP30 ARHGAP4 ARHGAP45 ARHGAP9
ARHGEF1 ARRB2 ARSA ASPN ATP10A B2M BATF2 BCL3 BCL6 BTN3A1 BTN3A3 C1R C1RL C1S CASP1 CASP4 CCDC88B CCL8 CCR1 CD274 CD40 CD53 CDC42SE1 CFLAR CFP
CIMAP1B CLEC4E CMPK2 COL10A1 CRISPLD2 CSF2RB CTSK CTSS CXCL10 CXCL11 CXCL9 CXCR1 CYBB CYBC1 CYTH1 CYTH4 DDX60 DDX60L DHX58 DOCK8 DRAM1 DTX3L EFHD2 EHBP1L1 EPSTI1
EVI2B FCGR2B FCGR3A FFAR2 FGD2 FGD3 FGL2 FGR FKBP9 FMNL1 FPR1 FPR2 GBP1 GBP2 GBP3 GBP4 GBP5 GCH1 GIMAP8 GMIP GNAI2 GPSM3 GSDMD H6PD HAPLN3
HCAR2 HCK HCLS1 HELZ2 HERC5 HERC6 HK3 HLA-A HLA-B HLA-C HLA-DRB1 HLA-E IDO1 IFI16 IFI35 IFI44 IFI44L IFI6 IFIH1 IFIT1 IFIT2 IFIT3 IFITM3 IL10RA IL15RA
IL17RA IL4R IRF1 IRF2 IRF7 IRF9 ISG15 ISG20 ITGAX ITGB2 JAK3 KIAA0040 LAMP3 LAP3 LCP2 LGALS9 LILRA5 LILRA6 LILRB1 LILRB2 LILRB3 LILRB4 LITAF LRCH4 LRP10
LRRC25 LUM LY6E LYN MAN2B2 MEFV MGAT1 MICAL1 MLKL MLLT6 MMP11 MNDA MOB3A MPEG1 MVP MX1 MX2 MYD88 MYO1F MYO1G MYO9B N4BP1 NADK NAGK NBEAL2
NCF1 NCF1B NCF1C NCF2 NCKAP1L NFAM1 NFKB1 NFKB2 NLRC5 NOD2 NUB1 OAS1 OAS3 OASL OGFR OSCAR PARP10 PARP12 PARP14 PARP9 PARVG PHF11 PIK3AP1 PIK3CD PIK3R5
PILRA PLCB2 PLEKHO2 PLSCR1 PML PPM1M PPP1R18 PRKCD PRKD2 PSD4 PTK2B PTPRJ RAB43 RASAL3 RASSF5 RHBDF2 RIGI RIPK1 RIPOR2 RNF149 RNF19B RNF213 RSAD2 SAMD9 SAMD9L
SAMHD1 SBNO2 SECTM1 SERPING1 SH3BP2 SHFL SIDT2 SIGLEC1 SIGLEC14 SIGLEC5 SIRPB2 SLAMF7 SLC12A9 SLC15A3 SLC31A2 SLC7A7 SLFN5 SMAP2 SNX20 SOCS1 SP100 SP110 SPI1 SQOR STARD5
STAT1 STAT6 STX11 SUN2 SUSD6 SYNE3 TAP1 TAP2 TBC1D2B TBX5 TCIRG1 TDRD7 TEP1 THEMIS2 TLN1 TLR2 TLR4 TLR7 TLR8 TMEM127 TMEM140 TNFAIP2 TNFRSF14 TNFRSF1A TNFRSF1B
TNFSF10 TNIP1 TRAF1 TRANK1 TRIM21 TRIM22 TRIM25 TRIM38 TXNIP TYK2 TYMP UBA7 UNC93B1 USP18 VASP VSIR WARS1 WAS WIPF1 XAF1 XXBAC-BPG246D15.9 ZBP1 ZFYVE26 ZNFX1

Gene set: STAT2 human tf ARCHS4 coexpression
